Organism: Homo sapiens
Source: Harmonizome dataset DisGeNET Gene-Disease Associations
Set type: disease
Association: gene-disease associations curated from genetic association studies
Measurement: genetic association by data aggregation from genome-wide association and other genetic association studies

Genes (23):
- PTGS2 (prostaglandin-endoperoxide synthase 2)
- CXCL8 (C-X-C motif chemokine ligand 8)
- RPS3 (ribosomal protein S3)
- P2RX4 (purinergic receptor P2X 4)
- SMIM10L2A (small integral membrane protein 10 like 2A)
- TNF (tumor necrosis factor)
- SGSM3 (small G protein signaling modulator 3)
- LTA4H (leukotriene A4 hydrolase)
- SMIM10L2B (small integral membrane protein 10 like 2B)
- TRPV3 (transient receptor potential cation channel subfamily V member 3)
- PTPRC (protein tyrosine phosphatase receptor type C)
- PLA2G2D (phospholipase A2 group IID)
- LOC105371045
- IL6 (interleukin 6)
- MPO (myeloperoxidase)
- MT-CO2 (mitochondrially encoded cytochrome c oxidase II)
- PPARA (peroxisome proliferator activated receptor alpha)
- ALB (albumin)
- IL1B (interleukin 1 beta)
- LTB (lymphotoxin beta)
- MMP2 (matrix metallopeptidase 2)
- TLR2 (toll like receptor 2)
- PLAT (plasminogen activator, tissue type)

Gene list: Oedema Auricular
Link: https://www.disgenet.org/browser/0/1/0/C0239211
